Organism: Homo sapiens
Source: Enrichr library DSigDB
Set type: genes related to a drug: targets, kinase assay hits, perturbation signatures and literature links
Resource: http://tanlab.ucdenver.edu/DSigDB/DSigDBv1.0/

Genes (18):
CYP1A2 AHR BAX MDM2 OAT UGT1A1 NAT2 CYP3A7 RRM2B GSTA1 BCL2 PTGS2 PTGS1 POR CDKN1A APRT TP53 CYP1A1

Gene set: 76180-96-6 CTD 00001374
